GO term: protein localization to cell-cell junction
Species: Xenopus tropicalis
Database: Gene Ontology annotations
Description: A process in which a protein is transported to, or maintained, in a location within a cell-cell junction.
Identifier: GO:0150105
Parent terms: is a protein localization to cell junction
Child terms with annotated genes: protein localization to adherens junction (1)
Aspect: biological process
Evidence codes: IBA biological aspect of ancestor

Genes annotated directly: involved in, IBA (4):
cgnl1 tjp1 tjp2 tjp3

Further genes annotated to more specific terms (1):
mpp7
